Organism: Mus musculus
Source: miEAA, miRWalk GO mature

microRNAs (2):
- mmu-miR-155-5p
- mmu-miR-149-5p

microRNA set: GO0004704 nf kappab inducing kinase activity
